distal myopathy
Mus musculus, Rat Genome Database disease ontology annotations

A muscular dystrophy that is characterized by predominant weakness and atrophy beginning in the feet and/or hands.

Identifier: DOID:11720
Synonyms: distal muscle weakness; distal muscular dystrophies; distal muscular dystrophy; distal myopathy, early-onset, autosomal dominant; distal myopathy, late hereditary; distal myopathy, Markesbery Griggs type
Parent terms: is a muscular dystrophy
Child terms with annotated genes: amyotrophic lateral sclerosis type 21 (1); distal myopathy 1 (2); Miyoshi muscular dystrophy (5); GNE myopathy (5); distal myopathy with rimmed vacuoles (2); tibial muscular dystrophy (1); distal myopathy with anterior tibial onset (1); myofibrillar myopathy 9 (1); distal myopathy 3 (1); distal myopathy 4 (2); distal myopathy Tateyama type (1); spinal muscular atrophy with progressive myoclonic epilepsy (1); Distal Myopathy 7 (1); Distal Myopathy 6 (1); Distal Myopathy 5 (1); Welander Distal Myopathy, Swedish Type (1)
Evidence codes: IAGP association of genotype and phenotype; ISO sequence orthology

Genes annotated directly (35):
- Dysf (dysferlin): IAGP from MouseDO
- Myh7 (myosin, heavy polypeptide 7, cardiac muscle, beta): ISO from CTD; ISO from ClinVar PMID:10024460; ISO from ClinVar PMID:10563488; 11 more
- Kif1b (kinesin family member 1B): ISO from ClinVar PMID:25741868
- Sh3bp4 (SH3-domain binding protein 4): ISO from ClinVar PMID:25741868
- Syne1 (spectrin repeat containing, nuclear envelope 1): ISO from ClinVar PMID:25741868
- Kif1a (kinesin family member 1A): ISO from ClinVar PMID:25741868
- Ano5 (anoctamin 5): ISO from ClinVar PMID:22499103
- Ttn (titin): ISO from ClinVar; ISO from ClinVar PMID:10053013; ISO from CTD PMID:12145747; 4 more
- Gne (glucosamine (UDP-N-acetyl)-2-epimerase/N-acetylmannosamine kinase): ISO from ClinVar PMID:11528398
- Nudt2 (nudix hydrolase 2): ISO from ClinVar PMID:25741868
- Gan (giant axonal neuropathy): ISO from ClinVar PMID:15897506
- Trpv4 (transient receptor potential cation channel, subfamily V, member 4): ISO from ClinVar PMID:28492532
- Nefl (neurofilament, light polypeptide): ISO from ClinVar PMID:12481988
- Tgfb1 (transforming growth factor, beta 1): ISO from ClinVar PMID:10973241
- Bicd2 (BICD cargo adaptor 2): ISO from ClinVar PMID:23664116
- Col7a1 (collagen, type VII, alpha 1): ISO from ClinVar PMID:12787275
- Mme (membrane metallo endopeptidase): ISO from ClinVar PMID:25741868
- Des (desmin): ISO from ClinVar PMID:25741868
- Adss1 (adenylosuccinate synthase 1): ISO from ClinVar PMID:25741868
- Sh3tc2 (SH3 domain and tetratricopeptide repeats 2): ISO from ClinVar PMID:18414213
- Hars1 (histidyl-tRNA synthetase 1): ISO from ClinVar PMID:25741868
- Pnkp (polynucleotide kinase 3'- phosphatase): ISO from ClinVar PMID:25741868
- Ypel3 (yippee like 3): ISO from ClinVar PMID:25741868
- Ldb3 (LIM domain binding 3): ISO PMID:17337483
- Cftr (CF transmembrane conductance regulator): ISO from ClinVar PMID:11186891
- Ap4m1 (adaptor-related protein complex AP-4, mu 1): ISO from ClinVar PMID:17576681
- Pmp22 (peripheral myelin protein 22): ISO from ClinVar PMID:25741868
- Smn1 (survival motor neuron 1): ISO from ClinVar PMID:25741868
- Dync1h1 (dynein cytoplasmic 1 heavy chain 1): ISO from ClinVar
- Lama2 (laminin, alpha 2): ISO from ClinVar PMID:28492532
- Gjb1 (gap junction protein, beta 1): ISO from ClinVar PMID:12325071
- Musk (muscle, skeletal, receptor tyrosine kinase): ISO from ClinVar
- Dnajb4 (DnaJ heat shock protein family (Hsp40) member B4): IAGP from MouseDO
- Mfn2 (mitofusin 2): ISO from ClinVar PMID:10508514; ISO from ClinVar PMID:15064763; ISO from ClinVar PMID:15549395
- Tnxb (tenascin XB): ISO from ClinVar PMID:25741868

Further genes annotated to more specific terms (17):
Actn2, Adcy5, Asah1, Cav3, Dsc2, Eng, Flnc, Hnrnpa1, Lama4, Matr3, Myh6, Pip5k1c, Ryr1, Smpx, Sqstm1, Tia1, Tnni3
